gap junction channel activity involved in bundle of His cell-Purkinje myocyte electrical coupling (GO:0086078)
Homo sapiens, miEAA, GO Annotations indirect mature

microRNAs (13):
- hsa-miR-1262
- hsa-miR-26b-5p
- hsa-miR-3652
- hsa-miR-4430
- hsa-miR-4505
- hsa-miR-4701-3p
- hsa-miR-5589-5p
- hsa-miR-5787
- hsa-miR-6736-5p
- hsa-miR-6760-5p
- hsa-miR-6776-5p
- hsa-miR-6842-3p
- hsa-miR-889-5p
